GO term: negative regulation of sodium ion transmembrane transport
Species: Macaca mulatta
Database: Gene Ontology annotations
Description: Any process that stops, prevents or reduces the frequency, rate or extent of sodium ion transmembrane transport.
Identifier: GO:1902306
Synonyms: down regulation of sodium ion membrane transport; down regulation of sodium ion transmembrane transport; down-regulation of sodium ion membrane transport; down-regulation of sodium ion transmembrane transport; downregulation of sodium ion membrane transport; downregulation of sodium ion transmembrane transport
Parent terms: is a negative regulation of sodium ion transport; is a regulation of sodium ion transmembrane transport; is a negative regulation of cation transmembrane transport
Regulates: negatively regulates sodium ion transmembrane transport
Child terms with annotated genes: negative regulation of sodium ion import across plasma membrane (2)
Aspect: biological process
Evidence codes: IEA electronic annotation

Genes annotated directly: involved in, IEA (4):
COMMD1, NEDD4L, STK39, OSR1

Further genes annotated to more specific terms (1):
- PCSK9 (proprotein convertase subtilisin/kexin type 9)
